Organism: Rattus norvegicus
Source: Gene Ontology annotations
Aspect: molecular function
Evidence codes: IDA direct assay; IEA electronic annotation; ISO sequence orthology

Genes annotated directly (2):
- Hnf4a (hepatocyte nuclear factor 4, alpha): enables, IDA PMID:11940586
- Pnpla3 (patatin like domain 3, 1-acylglycerol-3-phosphate O-acyltransferase): enables, IEA; ISO

Genes annotated directly: enables, ISO (4):
- Acot7 (acyl-CoA thioesterase 7)
- Dbi (diazepam binding inhibitor, acyl-CoA binding protein)
- Fabp1 (fatty acid binding protein 1)
- Scp2 (sterol carrier protein 2)

GO term: long-chain fatty acyl-CoA binding
Binding to a long-chain fatty acyl-CoA, any derivative of coenzyme A in which the sulfhydryl group is in a thioester linkage with a long-chain fatty-acyl group. A long-chain fatty acid has an aliphatic tail containing 13 to 22 carbons.
Identifier: GO:0036042
Synonyms: long-chain fatty acyl-coenyme A binding
Parent terms: is a fatty-acyl-CoA binding
